# site of polarized growth

Organism: Dictyostelium discoideum
Source: Gene Ontology annotations
Aspect: cellular component
Evidence codes: IBA biological aspect of ancestor

Any part of a cell where non-isotropic growth takes place.

Genes annotated directly: is active in, IBA (9):
- abpE-1 (actin binding protein E)
- abpE-2 (actin binding protein E)
- coaA (actin binding protein)
- DDB_G0270132 (hypothetical protein)
- DDB_G0270134 (hypothetical protein)
- DDB_G0277615 (ADF/cofilin-like domain-containing protein)
- DDB_G0283837 (ADF/cofilin-like domain-containing protein)
- DDB_G0290593 (hypothetical protein)
- DDB_G0295683 (LIM-type zinc finger-containing protein)

Identifier: GO:0030427
Parent terms: is a cellular anatomical structure
